Organism: Homo sapiens
Source: ChEA3, GTEx co-expression library
Content: the 300 genes whose expression follows the factor's most closely across GTEx samples

Co-expressed genes (300):
GABRB3, PLPPR4, PREPL, NRSN1, PNMA2, PLPPR5, DACH2, GRIA2, MORN4, LRRTM3, IDS, BEX4, PTPRN2, SORCS3, ARF3, MYT1L, LINC01122, CDK5R2, GRIA3, ASTN1, MAP2, NSF, BEX2, C2orf80, TAGLN3,
GLRB, ARHGEF9, LRRTM2, PNMA8A, GRIN2B, FRRS1L, ABI2, KCNQ3, ATCAY, SNTG1, GDAP1, PRKACB, RAB3C, MAGEE1, GRM7, CHRNB2, NYAP1, B4GAT1, BEX1, DCX, TMEM130, VSTM2A, KCNIP4, EFNB3, PPP2R2B,
BEX5, GPRASP3, AJAP1, GAD1, JAKMIP1, SCN3A, LRRC7, STMN3, SCAMP1, DCTN1-AS1, PPFIA2, PIANP, TSPYL4, SYT5, CDH8, DLG2, CSMD3, ANKRD34C-AS1, MAPK10, ANKS1B, DLG4, DLGAP2, LRRC4C, CHN1, GABRG2,
JPH4, NRG3, FRMPD4, APBA1, UCHL1, ACTR3B, RAB6B, HMGCLL1, CEP15, NALF1, PPP3R1, ST8SIA3, CELF5, KIF3C, CELF4, BAIAP2-DT, ADGRB2, TCEAL2, GPRASP2, RGS7, SLC4A10, ATP9A, LMTK3, DPF1, EPB41L1,
TSPAN7, NAP1L2, ATP6V1H, RIMS4, VSTM2A-OT1, SHISA7, INA, ARNT2, NRSN2, FAIM2, FBLL1, SNPH, PPP4R4, AK5, CTXN2, NOL4, NAPB, WDR7, RTN3, NSG2, CALM3, TERF2IP, ADGRB3, CAMK1G, LRRC4B,
TMEM179, CDK5, ERC2, SVOP, ATL1, TMEM196, CACNG3, AGBL4, SLC9A6, FOXG1, CADM2, SCN3B, BRSK1, NDFIP1, MAP6, SMIM45, MAP7D2, KIF3A, NORAD, SEPTIN3, JPH3, C11orf87, MAP1A, GNG3, SYNJ1,
AASDHPPT, CDK5R1, RAB3A, GABRA4, CDH9, CRMP1, RAPGEF4-AS1, SLC2A13, GABRA3, ELFN2, GNAO1, SLC22A17, NAP1L5, PCDH8, WDR17, KIAA0319, PPP2R2C, NAP1L3, NECAB1, BRINP1, SULT4A1, CDIP1, LRRTM1, PNMA8B, SYN2,
KIF1A, CASKIN1, FAM169A, BTBD8, PACSIN1, FAM171B, TSPYL1, CAMKV, GDAP1L1, DNAJC6, KCNIP1, CFAP20DC-AS1, EPHX4, KCTD16, SCAMP5, SERP2, PRKAR1B, ZNF365, ELMOD1, VAMP2, NECAB2, OCIAD1, NCAM2, SLITRK5, MOAP1,
RAB6A, SH2D5, SV2A, ZIM2-AS1, DSCAM, GAP43, BEX3, LINC02389, KRT222, SYT11, SPRYD3, INPP5F, FBXL16, USP11, NRCAM, RALYL, HPCAL4, PFN2, LSAMP, FAM120A2P, ADGRB1, TMEM132D, PSD, PLPPR3, CACNA1E,
CSMD1, TMEM59L, NETO1, NIM1K, TTBK1, NECAP1, SYP, SEPTIN5, DLGAP3, DPP10, SERPINI1, CNTNAP2, PTPRD-DT, CTNNA2, SOX1-OT, NELL2, SNX32, ARL3, FGF13, RUNDC3A, LGI1, KCNK4, MYO5A, GPR45, SLC35F1,
DCLK2, BRD3OS, RNF11, PABPC1L2B, HSD11B1L, REEP2, MAPRE3, SHISA9, ZDHHC22, CPT1C, CGREF1, LIN28B-AS1, CNTNAP5, SCOC, PRMT8, FBXO41, FAM171A2, BTRC, HAR1B, TPPP, ASPNAT, NCS1, AKAP11, SNAP25-AS1, KIFAP3,
RAB39B, CASD1, SMIM10L2B, CIT, PRRT3, TMEFF1, LRRTM4, WASF1, GAD2, GRIN1, GNB1, TCEAL5, OLFM3, SYNGR3, THRA, KBTBD11, SCG3, CADPS, PPP3CA, SMIM10L2A, CTNND2, GABRA2, PRKCG, RNFT2, SLC7A14

Transcription factor: CSRNP3 (cysteine and serine rich nuclear protein 3)
